Organism: Canis lupus familiaris
Source: Gene Ontology annotations
Aspect: molecular function
Evidence codes: IBA biological aspect of ancestor; IEA electronic annotation

Genes annotated directly (5):
- A0A8I3RZB1: enables, IEA
- AKR7L: enables, IBA
- KCNAB3 (potassium voltage-gated channel subfamily A regulatory beta subunit 3): enables, IBA
- MIOX (myo-inositol oxygenase): enables, IEA
- RDH14 (retinol dehydrogenase 14): enables, IEA

Further genes annotated to more specific terms (19):
- RDH10 (retinol dehydrogenase 10)
- RDH11 (retinol dehydrogenase 11)
- DHRS4 (dehydrogenase/reductase 4)
- DHRS2 (dehydrogenase/reductase 2)
- RDH12 (retinol dehydrogenase 12)
- LOC490617 (dehydrogenase/reductase SDR family member 2, mitochondrial)
- CBR2 (carbonyl reductase 2)
- RDH8 (retinol dehydrogenase 8)
- CBR3 (carbonyl reductase 3)
- DHRS1 (dehydrogenase/reductase 1)
- DHRS3 (dehydrogenase/reductase 3)
- ADH4
- AKR1B1 (aldo-keto reductase family 1 member B)
- AKR1E2 (aldo-keto reductase family 1 member E2)
- AKR1C3 (aldo-keto reductase family 1, member C3 (3-alpha hydroxysteroid dehydrogenase, type II))
- LOC119874618 (aldo-keto reductase family 1 member D1)
- RDH13 (retinol dehydrogenase 13)
- LOC610164 (carbonyl reductase [NADPH] 1)
- DCXR (dicarbonyl and L-xylulose reductase)

GO term: alcohol dehydrogenase (NADP+) activity
Catalysis of the reaction: an alcohol + NADP+ = an aldehyde or ketone + NADPH + H+.
Identifier: GO:0008106
Synonyms: alcohol:NADP dehydrogenase activity; aldehyde reductase (NADPH) activity; NADP-aldehyde reductase activity
Parent terms: is a alcohol dehydrogenase [NAD(P)+] activity
Child terms with annotated genes: aldose reductase (NADPH) activity (6); carbonyl reductase (NADPH) activity (8); all-trans-retinol dehydrogenase (NADP+) activity (8)
